Organism: Homo sapiens
Source: Enrichr library Rummagene signatures
Set type: gene sets mined from supplementary tables of open-access papers
Resource: https://rummagene.com/

Labelled up (99):
ABCB6 ACACB ACADL ACADM ACADS ACO2 ACTN2 ACY1 ADSS1 AHCY ANGPTL4 ARG2 ATF4 ATP1A2 ATP2A2 ATP5F1A ATP5F1B ATP5PO CA14 CALM1 CAT CCNG1 CFL2 CKM CKMT2
COQ5 COX7C CPT1B CS DDIT4 DDO DLD DLST ECH1 ECI2 ELOC ENO3 FABP3 FMO1 GADD45A GADD45G GLUL GOT1 GOT2 GPI GPX3 HADH HADHA HSD17B4 HSP90AA1
HSP90AA4P HSP90AB1 HSP90AB3P HSPA5 IDE IDH3A IDH3B LDHB MPZ MYH2 MYH7 MYL11 MYL2 NCOR2 NDUFB6 NDUFB9 NDUFS2 NFS1 OGT PCK2 PFKM PGAM2 PGK1 PHGDH PKM
PLA2G7 PLN PPA1 PPARGC1A PPP1CB PPP1R3C PPP2CA PPP3CC PSMB4 PSMC5 PTDSS1 RAP1A RYR1 SDHD SHMT2 SLC25A5 SLC2A4 SOD2 SUCLG1 TAF5 TPM3 TUBA4A UGP2 VDAC3

Gene list: PMC3102668-pone.0019774.s021.xls-LR6 Vs LR5-up Regulation-Human Gene
Study: PMC3102668
